# Bardet-Biedl syndrome 14

Organism: Homo sapiens
Source: Rat Genome Database disease ontology annotations
Evidence codes: EXP inferred from experiment; IAGP association of genotype and phenotype

A Bardet-Biedl syndrome that has material basis in homozygous mutation in the CEP290 gene on chromosome 12q21.

Genes annotated directly (2):
- CEP290 (centrosomal protein 290): EXP from CTD; IAGP from ClinVar; IAGP from OMIM; 13 more
- TMEM67 (transmembrane protein 67): EXP from CTD; IAGP from OMIM; IAGP from ClinVar PMID:17160906; 13 more

Identifier: DOID:0110136
Synonyms: BBS14
Parent terms: is a Bardet-Biedl syndrome
